# CJM

Organism: Homo sapiens
Source: Harmonizome dataset CCLE Cell Line Gene CNV Profiles
Set type: cell line
Association: gene-cell line associations by copy number variation of gene across cell lines
Measurement: copy number variation by microarray

A immortal human cell line cell that has the characteristics: Human cell line derived from metastasis of cancer occurred in oral cavity, the same patient as T3M-1 Clone2 and T3M-1 Cl-10. (Cell Line Ontology, CLO_0050092)

High copy number (534):
NHSL2 FRMPD4 MICAL3 MIR648 PEX26 FLJ41941 NLGN4X TUBA8 DEFA3 STS DEFT1P2 DEFT1P DGCR6 LOC221122 TP53I11 TSPAN18 DEFA1B DEFA1 PRODH SLC25A1 CD82 ALX4 PRDM11 MIR4770 TSSK2
ESS2 GSC2 CLTCL1 ZFP28 LINC00965 NBPF1 DGCR11 DGCR5 MRPL40 SVIP CCDC179 USP18 GAS2 FAM66A BET1L CIMAP1A TOP3B ZNF470 DGCR2 UFD1 C22orf39 HIRA ZNF71 CLDN5 CDC45
RIC8A NLRP6 PGGHG IFITM5 IFITM2 IFITM1 IFITM3 PPM1F SIGIRR PKP3 ANO9 POM121L8P SIRT3 YPEL1 DUSP8 KRTAP5-1 KRTAP5-4 KRTAP5-AS1 KRTAP5-2 TNNT3 SCT CDHR5 DRD4 TMEM191B PI4KAP1
RIMBP3 PSMD13 B4GALNT4 PTDSS2 MAPK1 LOC100506990 RNH1 MIR210HG MIR210 LRRC56 LMNTD2 HRAS RASSF7 IRF7 MIR301B MIR130B PPIL2 YDJC SDF2L1 CCDC116 KCNQ1DN KCNQ1OT1 LINC00895 KRTAP5-3 BRSK2
TOLLIP-DT MUC2 TOLLIP MUC5B DEAF1 KCNQ1 MRPL23 MIR675 MRPL23-AS1 H19 RPLP2 CEND1 TSPAN4 SLC25A22 CD151 POLR2L CRACR2B PIDD1 PNPLA2 SNORA52 MUC6 TMEM80 LOC171391 EPS8L2 CHID1
GATD1 AP2A2 IFITM10 CTSD SYT8 TNNI2 CD81 TSSC4 TRPM5 PHRF1 LOC143666 CDKN1C TALDO1 NRCAM GP1BB SEPT5-GP1BB SEPTIN5 FAM99A MIR4298 GGT3P LSP1 UBE2L3 ASCL2 TSPAN32 C11orf21
NAP1L4 SNORA54 CARS1 PHLDA2 MRGPRG MRGPRG-AS1 MRGPRE SLC67A1-AS SLC67A1 OSBPL5 ZNF580 CCDC106 ZNF581 U2AF2 RTL10 ZNF784 VCX FAM99B KRTAP5-6 TBX1 GNB1L MIR185 MIR4761 ARVCF TXNRD2
OR7E12P ZNF195 FAM66B HIC2 ART5 CHRNA10 MIR1306 MIR3618 TANGO2 TRMT2A DGCR8 ART1 EPN1 COMT TMEM191C NUP98 LOC284865 LINC00896 LOC388849 ZDHHC8 RANBP1 MIR1286 TRPC2 PGAP2 RHOG
TSSC2 MIR4686 PI4KAP2 MIR4687 INS-IGF2 INS TH IGF2 IGF2-AS MIR483 PATZ1 PIK3IP1 DGCR6L MIR4486 NAV2-AS4 E2F8 CSRP3 NAV2-AS5 ZDHHC13 MRGPRX2 PTPN5 NLRP9 SYT9 RTN4R MIR4694
LOC100126784 TMEM86A CYB5R2 OVCH2 OLFML1 STIM1 RRM1 RNF185 MIR3928 DBX1 OR51G1 OR51G2 PLA2G3 INPP5J SPTY2D1 MISFA UEVLD TSG101 LDHAL6A OR51T1 IGSF22 TPH1 OR51A7 PPFIBP2 SMTN
UQCC3 C11ORF48 SNORA57 CSKMT UBXN1 KLHL22 ZNF74 LDHC SLC22A6 MS4A8 TUG1 KCNC1 HPS5 MYOD1 SAA3P MRGPRX3 SAA1 SELENOM MRGPRX4 SAA4 LOC494141 SAA2 SAA2-SAA4 SAAL1 SERGEF
MIR610 KIF18A P2RX6P SLC7A4 P2RX6 LRRC74B LRRN4CL INTS5 GANAB MS4A10 MS4A15 ROM1 EEF1G TUT1 B3GAT3 EML3 MTA2 GNG3 SCGB1D1 SCGB2A1 POM121L4P TMEM191A MED15 SCARF2 SNORD25
SNORD22 SNHG1 SLC3A2 SNORD31 CHRM1 SNORD30 SNORD27 SNORD26 SNORD29 SNORD28 SLC22A8 LIMK2 ESPNP PGA3 MS4A6E MS4A14 MS4A7 LINC00301 MS4A12 MS4A5 MS4A13 STX5 KCNJ11 ABCC8 GTF2H1
MS4A1 MORC2 NCR3LG1 CDKN2A-AS1 INCENP TKFC TMEM138 CYB561A3 DDB1 SLC6A5 OR7E14P TMEM216 CPSF7 USH1C SCGB1D4 BDNF SLC22A24 BSCL2 MS4A6A LDHA LRRC74BNL THAP7 THAP7-AS1 LZTR1 AIFM3
CD5 SLC15A3 TMEM109 VPS37C PRPF19 CD6 TMEM132A ZP1 CCDC86 PTGDR2 HTATIP2 SCGB1D2 OR51I1 PGA4 MS4A4A NXF1 WDR74 NUCB2 OR51I2 PIK3C2A RPS13 DMRTA1 OR51B5 MOB2 CDKN2B
BCRP2 CRKL LINC01239 TMEM223 TAF6L TMEM179B C11orf58 LIN7C BDNF-AS MUC15 PRMT3 POLR2G CDKN2A VWCE SDHAF2 SYT7 MIR4488 LRRC10B SAXO4 RPLP0P2 MTAP SERPIND1 SNAP29 HNRNPUL2 ZNF507
VSTM1 TARM1 CCDC34 LGR4 AHNAK SLC5A12 PLEKHA7 SCGB1A1 METTL15 MYADM SLC22A25 PGA5 OSCAR RGL4 SCGB2A2 LOC646813 HNRNPUL2-BSCL2 C5orf24 ENTPD4 CAMLG DDX46 TTC9C MIR520D MIR517B MIR520G
MIR518A2 MIR516B1 MIR518D MIR517C MIR518E MIR522 MIR519A1 MIR518A1 MIR521-1 MIR516A1 MIR527 MIR520H R3HCC1 TNFRSF10A-DT CDKN2B-AS1 BBOX1 MIR1283-2 MIR516A2 CATSPER3 MIR4461 TXNDC15 PCBD2 NKX3-1 CACNG6 MIR935
CACNG8 ACSL6 IL3 CSF2 DAGLA PITX1 MYRF-AS1 MIR519A2 P4HA2 SORBS3 BIN3-IT1 C8orf58 EGR3 PDLIM2 LINC00226 NDUFA3 BIN3 CCAR2 MIR1289-2 SLC22A10 SEC24A MYRF SMAD5-AS1 LOC340074 IL9
SLC25A48 MACROH2A1 CES5AP1 FAM9A LOC100288814 FSTL4 MIR512-1 MIR512-2 MIR1323 MIR498 HBD MIR519E MIR520E MIR515-2 MIR515-1 MIR520B MIR518F MIR520A MIR523 MIR520C MIR526B MIR518C MIR519C MIR519D MIR524
MIR525 MIR1283-1 MIR521-2 MIR526A1 MIR520F MIR517A MIR518B HBE1 HBBP1 TNFRSF10A FIBIN TNFRSF10B HBB OR51V1 RAB3IL1 MIR516B2 MIR526A2 GUSBP11 NKX2-6 LOXL2 MINAR2 LOC100507156 CHMP7 NLRP12 MIR372
MIR371B MIR373 MIR371A ANOS1 MIR1908 FADS2 SLC22A9 PEBP4 MIR3936HG

Low copy number (910):
TRABD, PHLDB1, TREH, SELENOO, NPAS1, SPRED2, GUCY2EP, MYBPH, ZNF286A, CIMIP6, EIPR1, NBAS, SLC5A10, STMND1, SLITRK2, ZNF28, EPN2, SKAP1, NOTCH4, CCNE1, SLC22A14, TCN1, GPRC5A, GPHRB, GJA8,
LDB2, PRKAB2, PDIA3P1, HYDIN2, BCL2L11, CHD1L, ZNF827, TP53TG3D, ACP6, MIR5087, ADAM12, PEX11B, GNRHR2, RBM8A, HJV, ITGA10, FMO5, TXNIP, ANKRD34A, POLR3GL, LIX1L, NUDT17, PIAS3, LOC284395, POLR3C,
CD160, DLGAP1, LOC728989, GPHRA, KCNG2, GJA5, MIR554, CGN, ZNF687, PI4KB, RFX5, ANKRD35, RNF115, PDZK1, CRIM1, TIPE2, TNFAIP8L2-SCNM1, SEMA6C, VPS72, TMOD4, SCNM1, LYSMD1, PSMD4, PIP5K1A, BCL9,
SELENBP1, RASGRP3, POGZ, SPRYD3, S100A10, RPTN, TCHHL1, S100A11, LTAP1, RAB13, CREB3L4, SLC39A1, CRTC2, JTB, RPS27, CFAP141, MIR190B, H3C13, LINGO4, RIIAD1, OAZ3, CELF3, C2CD4D, LOC100132111, THEM5,
THEM4, SF3B4, OTUD7B, MTMR11, SV2A, H2AC20, H2BC21, BOLA1, H2AC21, FCGR1A, PLEKHO1, PRPF3, ANXA9, MCL1, FALEC, MIR4257, ECM1, ADAMTSL4, CDC42SE1, C1orf56, BNIPL, MINDY1, MLLT11, TARS2, CTSS,
ENSA, CTSK, GABPB2, GOLPH3L, CD1C, CD1A, LOC646268, ETV3, CYCSP52, ETV3L, SH2D2A, INSRR, ISG20L2, CRABP2, METTL25B, MRPL24, HDGF, PRCC, FCRL4, CHTOP, S100A13, S100A1, S100A14, S100A16, S100A6,
S100A5, ILF2, NPR1, S100A4, S100A3, S100A2, SNTG2, TCHH, FLG, HAX1, TUFT1, DENND4B, GATAD2B, SLC27A3, TPM3, IL6R, MRPL9, CIART, C1orf54, SPRR2G, SPRR2C, SPRR2F, APH1A, CA14, ANP32E,
LELP1, PRR9, CERS2, RPRD2, OR10K2, CD1B, HORMAD1, MIR765, LRRC71, FCRL1, FCRL2, CD5L, FCRL3, BCAN, NES, ARHGEF11, FCRL5, S100A7P3, S100A7, S100A7A, S100A8, LORICRIN, PGLYRP3, S100A12, PGLYRP4,
PSMB4, HRNR, CRNN, FLG2, AQP10, ATP8B2, UBAP2L, NUP210L, TDRKH, BIN1, SPRR3, SPRR4, SPRR1A, LCE6A, SMCP, IVL, LCE1B, LCE1A, SPRR1B, SPRR2E, SPRR2D, SPRR2B, SPRR2A, VPS45, LINC00624,
H2BC20P, SETDB1, PRUNE1, OR6K6, OR6N2, OR6N1, OR6K2, OR10T2, OR10K1, OR10R2, OR10Z1, OR10X1, OR6P1, CD1E, CD1D, MIR9-1HG, MIR9-1, NAXE, TTC24, GPATCH4, HAPLN2, BGLAP, NTRK1, PEAR1, SNAPIN,
RHBG, LCE5A, CRCT1, MIR214, DNM3OS, MIR199A2, MIR3120, PIGC, TSACC, PAQR6, GLMP, TMEM79, VHLL, SMG5, VAMP4, MYOC, METTL13, SNX27, GRAP, SELE, TNFSF4, TNFSF18, PRDX6, LOC730159, ANKRD45,
KLHL20, MRPS21, MNDA, OR6K3, PMF1-BGLAP, PMF1, MEF2D, IQGAP3, CCT3, LINC00701, FASLG, SUCO, C1orf105, CHRNB2, COL4A2, TOP1P1, FMO6P, FMO2, RORC, GORAB, METTL18, SPTA1, MIR4735, SNORD80, SNORD44,
SNORD76, GAS5-AS1, SNORD47, SNORD79, SNORD75, SNORD74, GAS5, SNORD78, SNORD81, SNORD77, ZBTB37, CENPL, MIR557, ODR4, TPR, OCLM, PRG4, PTGS2, LCE2D, LCE3A, EDEM3, GS1-279B7.1, IVNS1ABP, RNF2, TRMT1L,
PRRX1, KRTCAP2, THBS3, MIR92B, MUC1, MTX1, TRIM46, MIR1295A, MIR1295B, FMO3, SHE, UBE2Q1, PMVK, TSEN15, CREG1, TDRD10, MIR4258, CKS1B, STX6, PYGO2, PBXIP1, SHC1, DCST1, EFNA4, ADAM15,
ZBTB7B, LOC100505666, EFNA3, FIRRM, SCYL3, DCST2, PRRC2C, SELL, MIR3121, RC3H1, RGS4, IER5, RGS5, MPC2, SFT2D2, TIPRL, ANKRD36BP1, FLJ23867, SLC9C2, PPP2R2B, DARS2, CFH, LINC01699, SDHC, CFAP126,
MPZ, LOC100505918, XCL2, XCL1, PDC, LCE4A, LCE2A, AIM2, IFI16, PYHIN1, SLC19A2, LCE1F, CCDC181, BLZF1, RGS18, KPRP, SEMA4A, SLC25A44, SSR2, TOR1AIP2, MAEL, TADA1, POGK, ILDR2, LHX4-AS1,
SHCBP1L, EFNA1, APOBEC4, SMG7, SMG7-AS1, NCF2, ARPC5, ADAR, LENEP, FMO4, FMO1, COLGALT2, RGS8, FLAD1, LINC01142, SERPINC1, NUF2, HSD17B7, ACBD6, C1orf21, MIR556, RASAL2-AS1, SPATA46, C1orf226, UHMK1,
ADCY10, DUSP12, FCRLB, CCDC190, MIR4654, TOR3A, CEP350, RCSD1, FCRLA, TBX19, DEDD, PFDN2, USF1, USP21, ARHGAP30, KLHDC9, NECTIN4, NIT1, B4GALT3, PPOX, UFC1, TSTD1, FCER1G, ADAMTS4, MIR5187,
PCP4L1, NR1I3, TOMM40L, NDUFS2, APOA2, RPL31P11, PLA2G4A, OR10J3, OR10J1, CADM3, ACKR1, CADM3-AS1, LINC01133, DUSP23, CFAP45, CRP, VSIG8, F5, MR1, SCARNA4, OR6Y1, RUSC1-AS1, RIT1, RXFP4, SNORA80E,
RUSC1, KHDC4, ARHGEF2, ENTREP3, SCAMP3, CLK2, FDPS, ICAM2, PRR29, SNORD104, SNORA50C, LAMTOR2, RAB25, MIR555, MEX3A, UBQLN4, FMO9P, STYXL2, GPA33, LCE3E, RNASEL, ZNF648, DHX9, GBA1, RGL1,
DPM3, SLC50A1, LOC284648, MIR3119-2, NTMT2, MIR3119-1, KCNT2, ATP1B1, LOC100505795, RGS16, KCNH6, ACE, LOC440700, MIR3658, PSMC5, TCAM1P, FTSJ3, DPT, SMARCD2, GH1, SEC16B, GPR161, LOC100506023, LCE2B, SH2D1B,
FAM20B, LINC00626, QSOX1, OLFML2B, NDE1, SLAMF7, ITLN1, LY9, ITLN2, F11R, OR10J5, APCS, TIMM23, PIGM, KCNJ10, TAGLN2, IGSF9, FCRL6, ATP1A2, PEA15, DCAF8, SUMO1P3, CASQ1, NHLH1, LCE2C,
CD247, SYT11, GON4L, CYB561, PKLR, HCN3, FAM78B, MIR921, LMNA, ASH1L-AS1, MILR1, POU5F1P4, DDX5, POLG2, MIR5047, MIR3064, ARHGAP27P1, PLEKHM1P1, POU2F1, RGSL1, LINC00272, GLUL, GBA1LP, TEDDM1, MYH11,
DCAF7, KCNN3, TACO1, LOC729683, MAP3K3, STRADA, LIMD2, LAMC1, KIAA0040, TNN, MRPS14, TMCO1, LMX1A, CSHL1, SCN4A, CD79B, ZNF281, APOH, UAP1, LOC730102, TOR1AIP1, TRIM16, ANGPTL1, ZBED6, DDX59,
TEX35, MIR4424, CACNG5, C1orf220, CFHR2, NCSTN, BTG2, BTG2-DT, SCARNA3, MARCHF10, NPHS2, SNORA77, LAX1, LINC00260, MRC2, CHI3L1, CHIT1, XYLT1, SLAMF6, ZC3H11A, HMCN1, FMOD, FCER1A, CD84, OPTC,
PEX19, KCNJ9, IGSF8, PRELP, SLAMF8, SNHG28, GPR52, ASCL5, ADORA1, CYB5R1, RABIF, ADIPOR1, TMEM183A, KLHL12, RGS21, ARNT, LCE1C, LOC100129917, SLC6A10P, ATF6, CEP95, MIR488, S100A9, MIR181B1, MIR181A1,
PDIA5, METTL2A, GNA13, AMZ2P1, LRRC37A3, LINC00628, PECAM1, CCDC47, ASPM, ZBTB41, NPL, MGAT4EP, PCAT6, C1orf53, LHX9, RALGPS2, CCNQP1, RGS9, CACNG1, SNRPE, PSMD12, KIF14, MIR634, MPZL1, COPA,
ATP2B4, SLAMF1, ASH1L, KPLCE, TBX2, LINC02875, TLK2, ERN1, RGS13, RGS1, TBX4, NACA2, MSTO1, KIF21B, SELP, CACNA1S, INAVA, TMEM9, GPR25, MYOG, LOC148709, PRKAR1A, CAMSAP2, SNORA38B, NOL11,
BRINP3, INTS3, C17orf58, TBC1D3P2, EFCAB3, DNM3, LAMC2, KIAA1614, KDM5B, PTPRC, IGFN1, MDM4, F13B, PKP1, CACYBP, ATP6V1G3, DDX42, SOX13, LINC00303, KPNA2, KDM7A, KISS1, ETNK2, REN, GOLT1A,
ACTR3BP2, LINC00862, CACNG4, DCAF6, YY1AP1, FAM133DP, CHCT1, AXIN2, LAD1, VANGL2, RGS2, PTPN7, GPR37L1, KIRREL1, MIR635, WIPI1, ARL8A, HELZ, BPTF, FAM163A, LOC440461, SMURF2, APPBP2, PIK3C2B, PHLDA3,
TNNT2, UBE2T, PTPRVP, AMZ2, RXRG, ALDH9A1, LGR6, ARMC7, NT5C, HID1, CDR2L, USH1G, OTOP2, KCTD2, FDXR, GRIN2C, LHX4, CLEC2L, KLRG2, FMC1, TANC2, CACNA1E, LOC100129148, FMC1-LUC7L2, LUC7L2,
RASAL2, TMEM81, SLAMF9, RBBP5, MIR4737, TNNI1, HEATR6, SCARNA20, NAT9, MIR3615, NHERF1, CD300LF, KCNJ2-AS1, TMCC2, PPFIA4, ABCA9, ABCA8, MIR4468, IFT56, ZC3HAV1L, TMEM213, MIR4524A, MIR4524B, ZC3HAV1, ABCA10,
TRIM24, TUBD1, DSTYK, MED13, BRINP2, MIR5191, RPS10P7, CRB1, USP32, LRRN2, CFHR5, JPT1, ABCA5, SLC16A5, DDR2, GLRX2, ATP5PD, MRPL58, OTOP3, FADS6, SLC38A12, AKR1D1, MIR5192, CCT4, FAM161A,
RNFT1, HSPA6, CNTN2, CA4, WFDC21P, LOC653653, KCNJ16, RAB37, KCNJ2, RPS6KB1, LEMD1-AS1, CDK18, LOC284578, NUAK2, KIAA1549, ABCA6, SLC45A3, SVOPL, ELK4, SLC60A1, NUCKS1, TMEM17, MIR1278, SHISA4, PPM1D,
RNPEP, PPP1R12B, NMNAT2, MGST3, SLC16A6, FCGR2A, LRRC52, NR5A2, NOS1AP, ABL2, INTS2, FAM95A, KIFAP3, MAP2K6, NEK7, RO60, B3GNT2, LOC284581, SNORA70B, AHSA2P, TBC1D3P1-DHX40P1, RAB29, UBN2, SLC41A1, LCE3D,
CD244, PBX1, ELF3, GGT8P, MIR135B, KLHDC8A, LOC100130880, CREB3L2, ATP6V0A4, LINC00674, MIR490, GAK, LUZP6, MTPN, TDRD5, ASTN1, TIMM17A, MIR1231, IPO9, MROH9, LINC01106, SOX9, LOC400794, DENND1B, LOC440704,
ANKRD20A8P, PAPPA2, UCHL5, GPRC5C, CD300A, XPO1, SLC26A9, PM20D1, FKBPL, ATF6B
